GO term: cellular response to virus
Species: Bos taurus
Database: Gene Ontology annotations
Description: Any process that results in a change in state or activity of a cell (in terms of movement, secretion, enzyme production, gene expression, etc.) as a result of a stimulus from a virus.
Identifier: GO:0098586
Parent terms: is a response to virus
Aspect: biological process
Evidence codes: IBA biological aspect of ancestor; IEA electronic annotation; ISS sequence or structural similarity

Genes annotated directly (6):
- HSP90AA1 (heat shock protein 90 alpha family class A member 1): involved in, ISS
- IFI6 (interferon alpha inducible protein 6): involved in, ISS
- IL21 (interleukin 21): involved in, IEA; ISS
- IRF3 (interferon regulatory factor 3): involved in, ISS; IEA
- POU2AF1 (POU class 2 homeobox associating factor 1): involved in, IEA; ISS
- VWCE (von Willebrand factor C and EGF domains): involved in, IBA; IEA

Genes annotated directly: involved in, IEA (27):
- LOC112441471 (interferon beta)
- CHUK (component of inhibitor of nuclear factor kappa B kinase complex)
- TGFB1 (transforming growth factor beta 1)
- SMAD3 (SMAD family member 3)
- MAPK11 (mitogen-activated protein kinase 11)
- ATF2 (activating transcription factor 2)
- TLR3 (toll like receptor 3)
- LOC525550 (interferon beta-2)
- IKBKE (inhibitor of nuclear factor kappa B kinase subunit epsilon)
- IRF5 (interferon regulatory factor 5)
- IFIH1 (interferon induced with helicase C domain 1)
- IFNB2
- TRIM6 (tripartite motif containing 6)
- RRP1B (ribosomal RNA processing 1B)
- LOC112447878 (interferon beta-3)
- HIF1A (hypoxia inducible factor 1 subunit alpha)
- ZC3H12A (zinc finger CCCH-type containing 12A)
- IFNB3 (interferon, beta 3)
- A0A3Q1LPD3
- IFNB1 (interferon, beta 1, fibroblast)
- CXCL10 (C-X-C motif chemokine ligand 10)
- CCL5 (C-C motif chemokine ligand 5)
- LOC784525 (interferon beta-2)
- GSDME (gasdermin E)
- TLR7 (toll like receptor 7)
- MMP12 (matrix metallopeptidase 12)
- LGALS8 (galectin 8)
